Gene list: gamma-secretase complex
Species: Homo sapiens
Database: Harmonizome dataset COMPARTMENTS Curated Protein Localization Evidence Scores
Description: A protein complex that has aspartic-type endopeptidase activity, and contains a catalytic subunit, presenilin (PS), that is a prototypical member of the GxGD-type aspartyl peptidases. The complex also contains additional subunits, including nicastrin, APH-1, PEN-2, and a regulatory subunit, CD147. Gamma-secretase cleaves several transmembrane proteins including the cell surface receptor Notch and the beta-amyloid precursor protein. (Gene Ontology, GO_0070765)
Set type: cellular component
Association: protein-cellular component associations by integrating evidence from manual literature curation
Measurement: association by literature curation

Genes (2):
PSEN1, TMED10
